Structure: thoracic segment muscle
Species: Mus musculus
Database: Alliance of Genome Resources curated wild-type expression
Identifier: EMAPA:37260
Parent terms: part of musculature; part of thoracic segment of trunk
Aspect: anatomical structure

Genes expressed here (1):
- Sostdc1 (sclerostin domain containing 1): (TS27, knock-in reporter) PMID:23994639
